# SOS response

Organism: Pseudomonas aeruginosa PAO1
Source: Gene Ontology annotations
Aspect: biological process
Evidence codes: EXP inferred from experiment; IBA biological aspect of ancestor; IEA electronic annotation

An error-prone process for repairing damaged microbial DNA.

Genes annotated directly (4):
- PA3008 (cell division inhibitor SulA): involved in, EXP PMID:15458417; IEA
- dinB (DNA polymerase IV): involved in, IBA; IEA
- recN (DNA repair protein RecN): involved in, IBA; IEA
- lexA (LexA repressor): involved in, EXP PMID:15458417; IEA; IBA

Genes annotated directly: involved in, IEA (8):
- uvrA (excinuclease ABC subunit A)
- PA0671 (hypothetical protein)
- PA0669 (error-prone DNA polymerase)
- recF (DNA replication and repair protein RecF)
- recA (recombinase A)
- recQ (ATP-dependent DNA helicase RecQ)
- uvrB (excinuclease ABC subunit B)
- uvrC (excinuclease ABC subunit C)

Genes annotated directly: involved in, IBA (7):
- PA1045 (ATP-dependent DNA helicase DinG)
- ruvA (Holliday junction ATP-dependent DNA helicase RuvA)
- rimK (ribosomal protein S6 modification protein)
- PA3616 (recombination regulator RecX)
- PA1766 (hypothetical protein)
- polB (DNA polymerase II)
- ruvB (Holliday junction ATP-dependent DNA helicase RuvB)

Identifier: GO:0009432
Parent terms: is a DNA damage response
